Relations of Homo sapiens ASTN2 in MSigDB transcription factor motif sets, through Pathway Commons

ASTN2 has its expression controlled by ESRRA; LEF1; SF1.